Organism: Homo sapiens
Source: MSigDB 2026.2.Hs, GO molecular function

Members (9):
- BDP1 (BDP1 general transcription factor IIIB subunit)
- BRF1 (BRF1 general transcription factor IIIB subunit)
- BRF2 (BRF2 general transcription factor IIIB subunit)
- GTF3C2 (general transcription factor IIIC subunit 2)
- MAF1 (MAF1 negative regulator of RNA polymerase III)
- MTOR (mechanistic target of rapamycin kinase)
- PRDX5 (peroxiredoxin 5)
- SNAPC3 (small nuclear RNA activating complex polypeptide 3)
- SNAPC4 (small nuclear RNA activating complex polypeptide 4)

Gene set: GOMF_RNA_POLYMERASE_III_TRANSCRIPTION_REGULATORY_REGION_SEQUENCE_SPECIFIC_DNA_BINDING
RNA polymerase III transcription regulatory region sequence-specific DNA binding
Exact source: GO:0001016
